Tauopathy (part 1 of 2)
Homo sapiens, Harmonizome dataset DISEASES Text-mining Gene-Disease Association Evidence Scores 2025

Tauopathies are heterogeneous neurodegenerative diseases characterized by the deposition of abnormal tau protein in the brain. (Experimental Factor Ontology, EFO_0005815)

Set type: disease
Association: gene-disease associations from automated text-mining of biomedical literature
Measurement: association by text-mining

Genes (6251):
MAPT, APP, APOE, PSEN1, BACE1, SNCA, BDNF, ACHE, PSEN2, TARDBP, BCHE, IL1B, TREM2, AIF1, IL6, GSK3B, NEFL, TNF, GFAP, DLG4, YWHAQ, CDK5, HTT, NGF, PRNP,
AKT1, CASP3, RBFOX3, INS, IDE, CREB1, CHAT, CLU, SOD1, SORL1, ACTB, ALB, MAOB, GAPDH, C9orf72, MTOR, GRIN2B, SYP, NCSTN, ABCA7, PICALM, SIRT1, ADAM10, FUS, PINK1,
PXDN, PXDNL, TLR4, MMEL1, BCL2, IL10, PRKN, PHF1, CYCS, PIK3CG, SYN1, PIK3CB, PIK3CD, APH1A, PSENEN, HMOX1, TH, S100B, IAPP, PIK3CA, IFNG, LRRK2, NTRK2, CASP1, PTGS2,
GRIA1, GDNF, PARK7, IGF1, JUN, CCL2, GRIN2A, TGFB1, MAOA, BIN1, SLC1A2, IL1A, SLC6A3, PPARG, TSPO, TOMM40, MAP2, NFE2L2, GRN, TP53, HSPA4, NLRP3, GPX3, GPX7, PVALB,
NFKB1, GPX5, GPX6, GPX8, GPX2, PPARGC1A, IL18, BAX, CX3CR1, LRP1, MAPK3, AGER, SNAP25, NRGN, APBB1, BACE2, CTSD, FOS, BECN1, DCX, CALM3, PRKACB, APLP2, PRKACA, PRKACG,
MME, TYROBP, CTNNB1, IL4, FYN, CALML5, CALML3, CALML4, CALML6, MMP9, STAT3, TMEM119, FGF2, DNAH8, CLDN5, ITGAM, MBP, CTSB, SQSTM1, RELN, CXCL8, SLC1A3, HSP90AA1, SLC17A7, CD4,
CAMK2A, GRIA2, PIK3C3, NES, CD68, ABCA1, TTR, HSP90AB1, DYRK1A, GSK3A, APLP1, ACE, TLR2, DNM1L, MFN2, NGFR, INSR, THY1, CA4, VPS35, OCLN, VDAC1, GAP43, SIGMAR1, LEP,
EGF, CD33, KEAP1, NEFH, HSPA5, CALB1, TFEB, SRC, HIF1A, CX3CL1, VCP, MS4A6A, CRP, CD2AP, TXN, SERPINA3, TJP1, UCHL1, ICAM1, NFKBIA, IL17A, GRM5, CHI3L1, GCG, TFRC,
CYP46A1, CYBB, HSPA8, NTF3, SYN2, ATG5, HDAC9, COMT, LAMP1, DPYSL2, MAPK8, CASP9, GSR, SCARB1, NTRK1, CD8A, ESR1, MYC, A2M, SLC18A3, AGT, SYT1, FMR1, ULK1, NPY,
CTSS, LGALS4, SORT1, GAD1, SCARB2, IL2, SIRT3, MAP1B, VCAM1, ATG7, IRS1, LRP8, CCL3, APOA1, CSF1R, ITPR1, FOXO3, SOD2, SYN3, CNTF, SST, BCL2L1, HMGB1, PTPRC, RAB5A,
APOC1, P2RY12, CFL1, FIS1, CHMP2B, MYD88, EIF2AK3, GRIN1, NOS3, SNCB, HDAC6, CD36, PTEN, RHOA, PPARA, HCRT, TFAM, MECP2, FN1, TMEM106B, MFN1, SV2A, ATF6, CCL5, SIRT2,
LDLR, CFL2, ITPR3, CXCL10, DRD2, NOS1, DBN1, CASP8, SOX2, OLIG2, NQO1, MAP1LC3B, UBQLN2, ADAM17, SLC6A4, EPHA1, HMGCR, ENO2, RPS6KB1, GLUL, EGFR, PLD3, ATP13A2, CCK, C3,
ANXA5, NOS2, HTR1A, POMC, VAMP2, APH1B, H3C12, EGR1, H3-5, H3-3B, H3-4, H3C13, PTK2B, GPX4, ERN1, CSF2, OPA1, DNAJB1, CRH, HOMER1, NR4A2, TAC1, IL13, SLC18A2, VSNL1,
NEUROG2, CSF1, XBP1, CD44, HTR2A, GSDMD, MRC1, NTF4, PPIF, NLRP1, CCR2, ADORA2A, CD63, SYNJ1, EIF2AK2, HDAC1, IFNB1, TOMM20, TNFRSF1A, UBQLN1, FOXO1, NEFM, ARC, ESR2, GLB1,
NRXN1, DISC1, SLC2A4, MAP1A, ITM2B, CST7, C1QA, HRH3, RCAN1, KNG1, APOD, LOX, MAPK1, STUB1, KCNA3, PLAT, HDAC2, APOB, ADNP, ADIPOQ, SLC2A1, CST3, CDC42, CAV1, SLC2A3,
NPC1, OPTN, ATXN3, CCL4, OGA, DBH, EDN1, CD9, CAMK4, ARG1, NEUROD1, NR3C1, TRPV1, GABARAPL1, NLGN1, MMP2, OXT, MAPK14, HSPB1, RYR2, C4A, CNR1, INPP5D, GAL, VLDLR,
XDH, TBK1, ECE2, GABARAPL2, REN, CASP6, LRTOMT, MS4A4E, AIM2, CALHM1, PARP1, DNTT, PHF6, PPP1R3A, DNM1, DDIT3, MOG, DHCR24, STAT1, RYR1, XPR1, SLC30A3, GLP1R, MMP3, GJA1,
MAF, PAX6, NOX4, HNRNPA1, FGF8, MYH14, SLC17A6, RIPK1, ATXN2, MT3, SLC1A1, CANX, SNCG, TRAF6, CXCL1, HM13, LTF, GRIA4, HSPB3, MAP3K5, VPS26A, KLF4, FGF20, LAMP2, ZCWPW1,
CAPN1, ECE1, PECAM1, GHRL, SLC32A1, CCND1, QPCT, ALDH1L1, DICER1, ATG12, TLR3, CASS4, FGF13, CTRL, DNMT1, ACE2, FURIN, HSPA9, IGF1R, ATXN3L, IKBKB, ATXN1, PDE4A, VGF, FGF4,
MEF2C, GSN, SHH, NOTCH1, IL34, CD81, ITIH4, SPI1, FGF17, GRM2, COX4I1, CXCL12, DRD1, PYCARD, HSPB2, CDKN2A, CAPN2, FGF9, FGF5, MCU, RAB11A, DPP4, FNDC5, TTBK1, SLC11A2,
JAK2, FGF7, PLP1, MOBP, EIF2S1, EP300, CNP, CFH, ACO1, CXCR4, FGF10, FGF18, SLCO6A1, FGF6, FGF22, GRIA3, B2M, FPR2, FGF16, SORCS1, TXNIP, VAPB, CCR5, LGALS3, FGF3,
ATF4, PPP1R1B, IDO1, RHO, C3AR1, NRG1, CD200, GRIN2C, SIRT6, CALB2, PON1, ABI3, RIN3, NRXN2, IL1R1, MPO, EEA1, BCL2L11, TBL1X, ITGAX, SHANK3, KLC1, NPTX2, NLRC4, ARRB2,
PTPN5, RHBDL2, FAAH, IL33, EPO, CD86, VIP, MGLL, HSPA1B, HSD17B10, GRIN2D, CYP2D6, PTPN1, POU5F1, CDK5R1, PPIG, SPP1, CREBBP, CDR2, MARK4, RELA, C4B, MT1E, HTR6, MAG,
APAF1, CAST, ACO2, RTN4, CBS, PLCG2, FCGR3B, TSG101, L1CAM, ALOX5, DENR, PKM, GPHN, TIA1, INA, FCGR3A, KAT2B, TUBB3, KL, DCTN1, ABCB1, CCL11, LMNB1, ASCL1, REST,
PDGFRB, GRM1, PTGS1, CD40, DDC, SERPINE1, CACNA1C, UCP2, CTRB1, ADRB2, MAP1S, FERMT2, CTRB2, MTHFR, CDH17, PRKCA, MS4A4A, FLOT1, CRHR1, CP, CALCOCO2, ABCG1, GAD2, CLEC7A, SCIN,
PPARD, FTH1, KCNJ10, SYK, PLG, CAMK2G, HDAC3, VPS29, SDF4, DLG2, ATM, SLC24A4, CELF1, IGF2, TLR9, GPNMB, GRM3, BNIP3, CDH5, POTEF, NMNAT2, C1QB, IL5, PPP2CA, MGAM,
RAB3A, ERVW-1, ADCYAP1, HTRA2, GABARAP, RBM8A, TIMP1, GSAP, YWHAZ, MLKL, ATP7A, LRP2, APCS, CHRM1, CDKN1A, SMPD1, CD47, CDK2, LCN2, NFE2, MAPK12, SI, MAPK11, MS4A6E, IFNA1,
TYR, GPT, IRF3, MERTK, CDH2, FXN, CA1, SELE, DROSHA, MFF, IL3, RD3, TBR1, TBP, LIMK1, EPHA4, NOTCH3, TMEM97, FKBP5, HNRNPA2B1, FXR2, PLA2G4A, NCF1, ARRB1, APBB2,
CD300C, ALDH7A1, IRAK1, CGAS, KLC2, PPIA, FASLG, FXR1, MAPK13, REL, CDK1, RIPK3, PPP1R9B, DUOX1, APBA2, KAT2A, IRS2, CHIT1, AHR, HLA-DRB5, HPRT1, NME8, SMPD3, NGB, HTR2C,
NCAM1, MFSD2A, AMY2A, ERBB2, CALR, RABIF, ALDH2, SREBF2, KLC3, WNT3A, ALOX15, SERPINA1, RHOT1, SOCS3, OPRM1, STMN2, SPHK1, PER2, NOX1, NPAS4, HSP90B1, HDAC4, MFGE8, GLRX, DNMT3A,
TLR7, KDR, ATG13, GCLC, RB1CC1, ABCG2, SREBF1, LINGO1, NANOG, DNAJC5, CYP3A4, PCNA, PDYN, AMY1B, DKK1, GRIN3A, FOXP3, ATG16L1, CSF3, SLC6A1, SEMA3A, MAP2K1, DES, PFN1, LPL,
EPHB2, NLGN2, CAMKK2, C5AR1, AGTR1, TRPA1, RTN3, NKRF, SLC40A1, IDO2, APBA1, NBR1, ANK1, IGLON5, PLA2G6, TSC2, KALRN, PANX1, KAT5, FABP7, CTSL, PHGDH, UBB, BNIP3L, RIC8B,
HSPB8, CD74, CDH1, CS, P2RX7, NLGN3, AGRN, SARM1, GNAQ, PIWIL1, SMPD2, FUNDC1, THOP1, HP, GRB2, CHUK, PRKG1, CD163, VTN, NTS, MDM2, CASP2, ATG14, RPTOR, ERBB4,
BCAN, AGO2, SIRT5, HNRNPC, NAMPT, SUMO1, STIM1, GOLPH3, H2BC21, NRCAM, ENO1, NRF1, SNCAIP, ADAM9, SHC1, FKBP4, NPC2, DAPK1, OGG1, EIF4E, SERPINI1, KLC4, RHEB, SIRT7, EEF2,
PRDX2, SLC12A5, P2RY13, TET1, APEX1, PILRA, VWF, ELN, PIWIL4, ITGB1, LRP6, ATG3, NT5E, CYREN, IGF2R, ROCK1, ELAVL1, MC3R, AR, GPR55, CLOCK, PICK1, BAG3, P4HB, RTN4R,
CNTNAP2, BCL11B, CEBPB, STX1A, PGK1, APOA2, CACNA1A, SELP, OLIG1, FCGR2B, SMAD3, SMAD2, AMY2B, CLSTN1, SP1, SMN1, ERVFRD-1, RASA1, FABP3, FGF21, NLGN4X, RAB10, CUL3, TYRP1, CASP7,
NTRK3, LIF, CR1L, GRIK2, SNAP91, G3BP1, MTR, UBE3A, WWC1, XPNPEP2, DAO, SHANK2, MAPK9, TREM1, NR4A1, ERV3-1, RMDN3, SPTAN1, ACAN, MCOLN1, ITGB2, PTBP1, SCN1A, ABL1, SALL1,
FTL, CD200R1, HAMP, APPL1, PLEK, H4C6, TNFRSF21, KCNC1, ANXA1, AXL, PRDX1, BRCA1, PDE5A, STX6, FTO, HNRNPDL, PCSK9, PREP, GAB2, CD34, ALS2, MARK2, ATF3, SMN2, LGMN,
ATP12A, RBFOX1, XIAP, FOXG1, HPGDS, TXN2, CTCF, CETP, KCNH2, MAP1LC3A, ATP4A, CYP1A2, CA2, MB, NMNAT1, HGF, GCLM, P2RY6, ARF6, EPRS1, STIM2, KCNIP3, GRIK1, CYP27A1, TDO2,
EIF2AK4, CAMK2B, MIF, PDE4D, H2AC20, FADD, RYR3, SLC6A2, TLR1, OPN4, CRY1, DUOX2, POU3F2, TCHP, DNMT3B, STXBP1, H2AC18, ENG, C1S, VIM, SGK1, ACSL4, PLD2, DIABLO, BMP4,
HNF4A, CCNL2, IL15, RPS6KB2, CKB, SOAT1, PIN1, AXIN1, UNC13A, H4C7, MCL1, NR1D1, H1-0, RAB7A, ITPR2, MARCKS, HSPG2, BLVRA, MMP1, UCP1, E2F1, LCMT1, SLC7A11, PLA2G2A, GPR3,
VDAC2, AGRP, TMED10, MEGF10, HSPD1, CRYAB, C1QC, PRKCG, EXOC3L2, DLG1, FBXO7, IFITM3, CLDN1, SLC6A11, CPLX1, GPR34, AMBRA1, MAPRE3, PLEK2, THBS1, KLK6, ANK3, IDH2, DNAJC6, NEDD4,
LEPR, SYNGR3, CH25H, PNMA3, IDH1, HLA-DRB1, SH3GL2, SIRT4, SCN2A, NTN1, ROCK2, LRP5, TMBIM4, STK11, TNFSF11, NLGN4Y, YY1, AP1G1, ATXN7, PSMD5, AKR1B1, RETNLB, CYBA, SFPQ, NPTXR,
ITSN1, RAB8A, ST13, IL7, CFTR, NR1I2, DRD3, SNX1, TLR6, LAP3, HTR3A, PCDH11X, KCND2, APOC2, PSAP, IREB2, LMX1A, IGFBP3, CYP19A1, KMO, TMC6, ELAVL4, SPAST, APOC3, PHF13,
EIF4G1, PDIA3, JAG1, CTH, CKM, PTGDS, SRR, GUSB, TXNRD1, UNC5C, IL22, PARL, SRXN1, SERPING1, AGFG1, TERT, TXNDC9, SNX27, SLC12A2, RAPGEF3, RAB29, HSPA1A, FOSB, GPR37, TRPV4,
H6PD, NCF2, CKMT1B, P2RX4, PEBP1, TGFA, SPON1, S100A6, EPHX2, MYT1L, CLDN7, PTN, KIF5A, SLC8B1, CNTN2, CSNK1D, NRTN, IRF7, SORCS3, CDK4, RUNX2, YWHAG, CHCHD10, GRIK5, PRDX6,
GALC, PCSK1, SDHC, ABCA2, TUBA4A, SLC6A13, ITK, DRD4, PITX3, CRYZ, PTK2, WNT1, IKBKG, ZC3H14, TPPP, KCNJ6, GPER1, FLT1, GABBR2, RAB4A, EEF1A1, SPTLC1, KCNB1, NUCLEOLIN, TRIM32,
CXCR2, RPS6KA1, CD19, SOX9, NR1H4, GGA3, MSR1, SORCS2, CCNA2, FCGR2A, TPI1, SYNPO, ARG2, FLNA, EFNA5, CKMT2, DLG3, KANSL1, GSTM1, LY96, PRDX3, GRM7, NEK7, TGFB2, HES5,
CYP2E1, FGF1, CXCL9, TNFRSF1B, ANXA2, VCL, TJP2, PTGES, IRF8, IL1RN, CACNA1D, CD274, GOT2, H1-2, PRKCD, MANF, TMEM175, WNT3, HFE, DGCR8, SPTLC2, STMN1, RGS4, NPTX1, C1R,
GRK2, SLC2A2, GGA1, PDGFB, CRY2, SLC25A27, CASP4, NDUFS3, PIK3R4, SLC1A6, NFATC1, DUSP1, RAPGEF4, CD40LG, RELB, SPTLC3, TIMP2, LYN, HTR1B, PLAU, CD80, CACNA1B, FAS, PDGFRA, NUBP2,
ISL1, CHRM2, ATG101, NECTIN2, CTSZ, HCLS1, APBB3, OLR1, NPPA, SPHK2, UQCRC2, NCAN, CYP2C9, DNM2, CTNND2, PRL, PDE4B, BAG1, CTTN, G6PD, RACK1, ANPEP, SPARCL1, WNT7A, SNAP23,
ATP5F1B, EFNB2, HBEGF, WIPI1, STX1B, AHSA1, MMP13, SUCO, NRN1, MMUT, MIEF2, BAG2, BSG, HSF1, NEUROD6, UBE2A, HRH1, ELAVL3, GRIN3B, BGLAP, MATR3, KCNA1, NRXN3, SLC5A7, AMPH,
FKBP1A, PPT1, ANGPT1, EARS2, DLX2, EGR2, DMD, KITLG, ATP5F1A, PCSK5, CEBPA, EIF4EBP1, IL6R, RBPJ, LDHA, SAA1, PGRMC1, CPLX2, CHCHD2, PI3, AADAT, GAS6, ATG10, TRAK1, OGT,
SDHB, GRIK4, CHIA, ATOX1, H2AX, HCAR2, UBE2K, CNR2, SLC16A1, IQCK, SERPINE2, FFAR2, ANXA8, NOD2, PPP3R1, BMP2, SDCBP, TRPC6, TOMM70, ADORA1, CEBPD, CDNF, CACNG2, PPME1, GAN,
PPP3CA, CSTB, TPH1, SCN8A, TGFBR1, APOA4, UBA1, LMNB2, TREML2, MBNL1, VPS4A, SUMO2, RAB35, SNAPIN, RPS6, WNT5A, GRM4, FCGR1A, UBC, BIRC5, WWOX, GLO1, CD55, OMG, ELANE,
CHRM4, STH, LIN28A, MAPK7, TRPM2, AANAT, LMNA, SOX1, TUBB2A, SETX, SAG, SHANK1, GJB6, EZH2, ADAR, SYT11, STX17, ATP7B, ZUP1, MAPK8IP1, SLC30A1, IL9, CLSTN3, RICTOR, NOG,
TRPM7, KIF1A, CHGB, CCN2, SELENOP, SCD, GNRH1, GOLGA2, SDHA, PITRM1, ADAMTS3, MUL1, KCNA2, CHRNA4, OLFML3, PTGES3, OGDH, SKP1, FOXO4, PADI2, PLA2G10, PMCH, MAP2K4, NRP1, PPID,
HPX, XPO5, ITGAL, SOD3, TPM3, MEF2A, PABPC1, COX5A, RETN, SOCS1, KCNQ2, ADIPOR1, CXCR3, EHMT2, FPR1, NEUROG1, PDE9A, STIP1, CD38, ANK2, NDUFB8, UVRAG, PTGER4, FABP5, GSTM2,
VPS13C, MAVS, ABCG4, PRKCZ, SLC39A8, GABRA1, PHB2, SYNJ2, LSM2, MPST, EFNB1, HTR2B, PLCG1, USP14, HMOX2, CYP2C19, WAS, PLK2, LRRTM3, KIT, HSPE1, TRPC1, PYY, CCL20, PLCB1,
MS4A8, DNAJB6, ESRRA, UNC119, P2RY2, DLGAP1, KCNC4, SPARC, LTA, MARCHF5, PCP4, TUBB, PDE10A, CUL1, CSN3, PTPN11, CTSC, CXCL2, CCNB1, CYP24A1, CD59, RHOT2, IRF1, DVL1, SNX3,
CADM1, GDF15, ALPL, SIRPA, ADAMTS4, SLC8A3, SOX10, GDF11, AOC3, METTL3, MMP10, SLC1A7, HDAC8, ASAH1, KRAS, FOXP2, GRM8, SLC3A2, KDM1A, EMX1, NEUROD2, JAK1, NDUFS4, KYNU, CHRFAM7A,
SYNGAP1, OTX2, SMAD4, STAT6, GIP, PSMB8, CTSG, SCGB1D4, MSN, VEGFC, EEF2K, CALM2, DDIT4, TRH, VDAC3, CD28, DNAJA1, IRAK4, AOC2, MIEF1, MAPK8IP3, TLR8, EFNB3, XRCC6, LONP1,
LCK, EFHD2, FIG4, POU4F1, MMP14, COL25A1, SRSF1, SEPTIN5, CALHM2, TTBK2, ITPKB, SESN2, CARTPT, PDE7A, NCF4, F3, RBL2, CCNA1, PSMD4, RAC2, PLA2G7, PRKD1, RASD2, AVP, IFNAR1,
DNAJC13, ABCC1, TOMM22, CLTC, CFB, NFASC, NEIL1, PTPRZ1, PRKCB, GC, PRKDC, HDAC11, TNFSF10, UBE4B, GPC1, CLN3, FLOT2, GALR2, FFAR3, ANP32A, IGFBP2, RCOR1, LRPAP1, ENDOG, RAC1,
TLR5, AP2B1, NEDD4L, CHRNB2, CDC37, MRPS7, HSPBP1, KIF5C, SNPH, TEK, CSPG4, FOXA2, FKBP2, MMP12, CRMP1, ATG9A, ADA, OXTR, SRY, SYT2, PENK, MAPKAPK2, ARHGAP32, GPR6, ADARB2,
PNLIP, PIR, STAT5A, TYRO3, AKT2, LGI1, CXCL11, HLA-DRA, HSPB6, FFAR1, ATP1A3, APEH, RAB27A, KCNN4, CD82, GSTP1, RXRA, PON2, TIMP3, YWHAE, TRADD, TAX1BP1, PIKFYVE, ECHDC3, SRF,
SUCLG2, DAGLA, VAMP8, SLC16A7, APLN, ADK, SAA2, OPALIN, UBQLN4, GSTO1, DSCAM, SCG2, EOMES, GABBR1, MAP3K12, UBE2I, CCR7, KCNMA1, F2R, MYRF, GRID2, HNRNPK, OSTF1, CAV2, WIPI2,
TGOLN2, NEIL2, NCOR1, ALDOC, EZR, STAT5B, MSTN, MPP2, MLST8, MEF2D, XPO1, CASP5, UBQLN3, SLIT3, SYT4, RIMS1, NOX5, DLD, S100A10, CDK6, BCL2L2, MT2A, RHBDF2, CDKN1B, GORASP1,
PGAM5, NDUFV1, GPR18, ADRA2A, VIPR2, TTC3, FGFR1, CCR1, IL16, CPEB1, JAG2, PTS, RPSA, ULK2, ALDOA, TNFRSF10B, KCNJ2, COL1A1, SATB2, CLDN11, PPP3CB, MMP8, PADI4, RIC3, TUBA1A,
PLXNA4, VAMP1, LRRC37A, GSDMA, NUMBL, QPRT, SRSF2, NPEPPS, PPARGC1B, PEPD, NCS1, CAMP, SLC2A5, NTSR1, TCF7L2, RRM1, PYGB, COX4I2, PTPRS, NOTCH2, CTNNA3, NFIA, CISH, CYP1A1, GRIP1,
PFKFB3, UQCRC1, SRRM2, SPTBN4, COXFA4, FCER1G, RPS6KA3, SELPLG, SYT12, PMAIP1, P2RX1, UNC13B, TMPRSS2, PC, UGCG, BMP7, PER3, RDX, ARF1, AGPS, ACOX1, PIEZO1, BLMH, PLD1, SMOC1,
ENTPD1, RARB, CSNK2A2, DPYSL3, TGFBR2, MBTPS2, SELL, FKBP8, COX5B, KLK8, DPP6, LCAT, SNAP29, HAGH, PSMD14, NFATC4, CPT1A, ATP5PF, TRPC3, PDCD6IP, TET2, SERPINF2, UQCRFS1, AGTR2, MBNL2,
RUNX1, SERPINA5, RBX1, RAB1A, SLC23A2, ATG4B, XPNPEP3, MBL2, RUBCN, NDEL1, RAB6A, ATP6V1A, ACSS2, PSMD11, SERPINA6, SLC39A14, ATF5, SLC25A14, BTRC, MAP3K13, NLRP6, NDUFV2, VPS26B, HCRTR1, MYB,
ATP5PD, RARA, NDUFA9, TRAK2, SV2B, RORB, ODC1, ENTPD2, STEAP3, FDFT1, ACLY, ABHD6, TGFB3, CNTFR, DHFR, CXCL13, MAP4, HDAC5, SLC5A2, STAR, NMNAT3, SERPINF1, TUBB4A, DHRS11, SLC38A3,
MYOD1, PIK3R1, EPS15, ANG, CASR, GNAO1, BBC3, EIF4A1, RABEP1, GABRA2, ZNF746, ENPP2, BDKRB2, MSRA, USP30, NPAS2, CA12, SNX6, ADRB1, GBP2, LPAR1, CTSK, YWHAB, PYGL, SET,
MAP2K3, PLK1, PPP1R15A, ELOVL5, PLTP, PPIB, PPY, MICU1, SLC16A3, CCR3, LPA, CFLAR, ANGPT2, MDK, NAPEPLD, DLL1, MMP7, NDUFA1, SP3, NLRP12, CR1, UBE2S, GLS2, PROS1, CLTCL1,
GPR17, NUMB, YME1L1, ISG15, EIF4A2, POLI, HBB, TCF4, NOD1, PYDC1, GZMB, COL18A1, APBA3, PFN4, FASN, NOX3, TP53BP1, CHGA, LYVE1, AKAP5, TUBA1C, HAP1, LRRC37A3, MC4R, PPP1CA,
BST1, MYO5A, TIAL1, ADIPOR2, PFN3, GABRG2, DTNBP1, TIRAP, LRP10, SNAI1, NDUFAB1, MEFV, GALR1, TRPC4, CLDN3, IL1R2, CTSA, OMP, RPLP0, ADM, AKAP1, HRAS, PTGER3, CCL7, EPAS1,
GADD45A, CLN5, NEDD8, RHAG, ARNT, TPH2, TJP3, GATA4, LPCAT3, HNMT, SLC6A12, SPG11, GHRH, WASL, FKBP1C, SEZ6, BRD4, OXR1, IGDCC3, ORAI1, SHBG, FCGRT, S100A12, CTLA4, ALPI,
KAT8, VAMP3, CNTNAP1, SV2C, CHRM5, AKT3, CACNA1G, PRKCE, PRND, GALP, GLS, S1PR1, PDPK1, F11R, MELTF, SERPINB3, HMGCS1, OMA1, CXCL16, TM2D1, KCNJ11, ENPEP, PROM1, EFNA3, SIGLEC11,
NFATC2, CUX1, RAB39B, MMP24, VAMP7, PACS2, LEF1, SYT7, ORM1, S100A1, OSBP, APOC4, GNA12, GPBAR1, TGM2, ADH5, MSI1, NDUFA2, FRMD4A, NECTIN1, CHI3L2, IFIT3, RORA, PYGM, BIRC2,
ASMT, ATP2B2, CYFIP1, RTN1, KLF2, YWHAH, GABRB3, PRF1, BECN2, PF4, RPL13A, INPPL1, TSPAN14, CTSE, RRM2, HMGCS2, PURA, CELF2, IL11, MET, SDC1, SLC25A4, SPG7, AHSG, BCAP31,
PXN, HNF1A, ATP2A2, TRPV2, MADD, DEPTOR, CMKLR1, MARK1, PM20D1, CYP7A1, SLC30A6, PDE6B, PCSK1N, HTRA1, TUBA1B, UQCR11, COX17, RPL32, LILRB2, CNTN1, LOC112694756, NAIP, RBPMS, CALM1, NUP62,
P2RX2, AP2A2, AQP1, TUB, FABP4, PSMC4, NR3C2, SERPINB4, SEL1L, ANKS1B, PGR, CRHR2, CUX2, ETS2, BDKRB1, FGA, CERS2, LHX6, DCN, NQO2, SLC17A8, TNFRSF10A, SNX17, CXCL5, IFNA2,
ITGAV, IL1RAP, ADRA1D, VIPR1, MAFB, RPH3A, TRAT1, GFRA1, LIPC, BCL2L13, GNPAT, TKT, PRDX5, PILRB, VASP, TET3, EN1, SLC30A4, CTXN3, CISD1, CTSV, TAAR1, GPT2, AKAP9, GATA3,
KYAT1, CEL, CLPP, POLG, YBX1, BRAF, NLRP2, HDC, MAP3K7, P2RY4, SLC38A5, DYRK2, PTH, CTSH, CDKN3, ATAT1, IFIH1, SLC39A1, COX7C, SLC9A6, VCAN, ATP5PO, TRPM8, GABRB2, CHEK1,
HAO1, GJB1, SEZ6L, NFKB2, NDUFB3, S100A9, CBLN1, BEST1, AMFR, PLXNA1, GABRA5, IMMT, MYOC, DHCR7, TNPO1, CNTN4, ADCY10, P2RX3, HS3ST1, CD46, HK2, EWSR1, CCL21, CLK1, SNRNP70,
GOLGA6L2, NSF, HLA-DQB1, FGB, KLK3, ADRA1A, SLC16A4, TFCP2, EFNA1, FFAR4, NPM1, BAIAP2, CHL1, NEK1, HK1, TRAF3, SPPL2A, TIAM1, ADI1, DLX1, JUND, NDUFS1, COX7A2, GIGYF2, TXNRD2,
CCL17, DNAJB2, RPS6KA2, KDM6B, ZFYVE1, S1PR3, NEGR1, CTNNA2, TMEM59, SSH1, CHD7, RAF1, TBX21, GLI1, CFP, ALPP, SNX2, TKTL1, KLK1, FKBP1B, WDFY1, SLIT1, GMNC, DLL4, SLC9A1,
GADD45B, DDX3X, GATA2, BHMT, SCT, TLN1, GORASP2, CSMD1, ELAVL2, RANGAP1, AGO1, SCGN, TNFRSF11B, SLC7A5, ICAM5, TLN2, HPCA, TP53INP1, WASF1, QPCTL, S1PR2, G6PC2, DOCK3, TKTL2, ADAM2,
CERS1, CSNK1A1, STX5, MBTPS1, ATXN7L2, ADCYAP1R1, SRPK2, GCK, CAV3, NAE1, SNX5, CALCR, YAP1, ORM2, CHRM3, PLAUR, STAT2, VTI1B, WDFY3, BHLHE40, ATN1, DUSP12, PLIN2, NCOA4, BANF1,
NR1H3, ITGA4, PSMB9, ALCAM, FBXO2, NFATC3, CCL22, DYNC1H1, ACTG1, TTPA, FBXW7, HTR7, CYC1, SCIMP, BAG5, TYK2, GALR3, MTHFD1L, NRBF2, NR1H2, PDK4, PDCD4, CREM, AKT1S1, DAG1,
ITGB3, AFF1, COX10, CLSTN2, COL4A1, PAF1, CPZ, CYP2B6, KCNJ8, IFNAR2, NDUFS5, LIPE, S100G, DRD5, COX6A1, PAWR, CPE, ATL1, ABCC8, TUBB6, IRF5, VAV1, GPKOW, COX6C, NCAM2,
G6PC3, AIFM2, CHEK2, EDNRB, AK1, SLC8A1, EDEM1, DNAJC3, S1PR5, TUBB2B, PCSK7, CYSLTR1, ARPP21, PROX1, HSD11B1, NPAS3, NDUFS2, PTBP2, TSC1, FLNC, PRDX4, MBNL3, ATP2B4, SCN9A, IL4R,
FGF14, KIF5B, SH3GL3, ARHGDIA, NCALD, SRSF3, ANXA7, KCNK13, SDC3, TUBB4B, AHCY, TNFAIP6, PANK2, ACRV1, HYOU1, ADRM1, SYBU, CCS, FKBP6, EGR3, HRH2, SYNPR, CYP7B1, CHD8, S100A4,
GPR35, SLC8A2, DLST, NOTCH4, SIAH1, PDE2A, FPR3, CDKL5, GPR39, HNRNPA3, ZNF569, NR4A3, ELOVL2, OSM, HNRNPH1, CIRBP, SRSF6, CSN2, SEC61A1, BCL3, EPOR, PRKD3, TRAF2, TNFAIP1, SLC5A1,
GPR32, RARS1, CLN6, STX3, ARMS2, SLC31A1, COL1A2, GULP1, SQLE, CACNA1E, NPPB, FOLR1, KCNQ3, TLCD3B, GPR12, METTL14, TAOK1, GHSR, HSH2D, MTCH2, FZD1, SLC44A1, ADAMTS5, HRH4, HAAO,
ZNF436, PPP1CC, ERO1A, PLXNA2, PDIA4, DYRK1B, ZNF501, GPM6A, SP100, CBL, BCR, TERF1, TRA2B, ATXN7L1, SGPL1, FLT4, ZNF763, COX8A, HTR1D, PFKM, PSMB10, SLCO1C1, BTK, SDCBP2, ATP5PB,
CHRNA5, GCH1, LALBA, PMEL, TCP1, MX1, SLC25A12, PACSIN1, CFAP410, ZNF629, UBE2D2, SIGLEC1, HOMER3, PTPRD, RER1, ILK, TRPC5, ZEB1, CLIC1, NONO, ATP8B4, CYP1B1, UBE2N, PGAM1, ZNF44,
OPRD1, SLC25A37, NF1, TMEM230, NDUFA6, NDUFS7, DOP1B, MAP2K6, STX4, UNG, PPP1CB, IL33R, ALDH1A1, NDUFA5, HUWE1, PTGDR, TAB2, TACR1, FEZF2, TOLLIP, FOXO6, CDKN2B, HTR5A, NOTCH2NLA, DHFR2,
LTB4R, DNAJC7, LRP1B, KCND3, RTL10, RAP1GDS1, ITGA2B, PDHA1, HNRNPU, CD276, COX7B, CTSF, DOCK1, DNASE1, PRPH2, SLCO1A2, PRKD2, IGFBP1, ALDH18A1, ICA1L, GRM6, SEMA4D, KCNQ1, IFNA17, ALOX5AP,
IL2RA, S100A8, LYNX1, HGS, IFIT1, TCERG1, HGFAC, CCNF, WRN, MICU2, ARSA, FDPS, MEOX2, ALKBH5, FAM107B, POU2F3, LRP4, WNT7B, LAMP5, HRK, SP6, UCP3, CDK9, EDNRA, CD69,
PTGER1, HOMER2, BID, THBD, SLC30A10, SMARCA4, F2, OXCT1, SLC35A2, ALDH5A1, TCF20, DUSP6, BGN, TBC1D15, MYCN, CIB1, ARHGEF28, GRP, BMP6, STX7, SMCR8, CDH13, SNX4, CCL8, CYP11A1,
GOLGB1, ERCC1, KCTD2, KLKB1, HMGA1, ATP5F1C, TSPOAP1, ADCY5, LYZ, TUBA8, DKK2, DGKQ, CA3, TNFAIP3, GATA1, ESCO2, ADCY8, COPS5, CXCR1, NR2E1, RBM3, TTN, USP7, HLA-A, CHRNA3,
VAPA, DDOST, SLC2A12, WFS1, ATP5F1D, VEGFD, PPP3CC, GPC4, RGS6, RALA, ZFP36, FNBP1L, ATP2A1, GABRD, SIL1, DBI, PRKAA1, NEU1, MYOCD, VPS13A, SYNE1, DNAJA2, CYLD, FBXO32, IMPA1,
SLC2A8, MAPKAP1, FLNB, ATP1A2, BIRC3, GYPC, EFNA4, ATP6V1B2, HCAR1, ACKR1, CD22, RHOB, RET, NKX2-2, TIMD4, SEPTIN4, STAB1, RIPK2, USP6NL, UGT8, ESCO1, ARL5B, NDUFB10, ADAM12, AOC1,
ATP6AP2, RAB27B, ENTPD8, FOLH1, PNPLA2, IGFBP5, ATXN10, GHR, MAP2K7, COQ2, TRIM11, CYB5B, PDCD1, SMG1, TOMM7, ETS1, PPP1R12C, VEGFB, GABRB1, EFNA2, EIF2AK1, ADRB3, PAH, MCAM, IFI16,
CREB3, ARL17A, RPE65, CACNA1H, ASIC2, ACSS1, DSG2, CRBN, RPS3, KCNK2, SHMT1, TRIB3, GTPBP4, SENP3, LBP, NFE2L1, HNRNPD, RGN, NEO1, PEX5, CCND2, IFNGR1, ASTN2, FZD9, APOA5,
FBN2, NYAP1, COX6B1, GJD2, SELENOM, TDG, CAMK2D, GRK5, ATF2, PDE1A, DLK1, TUG1, GABPB1, ATL3, DYRK3, FRMD6, NDUFA10, MARCHF7, TRAPPC6A, GZMM, NPLOC4, UQCRQ, CACNG8, PGA5, IL7R,
RGS2, WDR41, PRSS50, CCL1, XRCC5, CD24, DLX5, MITF, TOP1, WNT4, ADGRL3, FGG, ST6GAL1, ADAM22, ERBB3, CNTN5, PPP2R2A, XRCC1, MAML1, GNRHR, CRK, TRPM3, CNDP1, HLA-B, TMBIM6,
DAPK3, TRIM21, RPL10A, SELENOS, SEPTIN7, LY86, ZPR1, SLC30A2, SCN10A, SENP1, MTNR1A, POLR2A, HLA-DQA2, PGK2, YKT6, DPP10, ADGRB1, NGEF, USP9X, BASP1, CCL19, SP7, TAB1, GDF1, UFD1,
UBE2D1, NAGLU, AXIN2, CFD, CYFIP2, FEN1, ADORA3, RNASE1, CCRL2, BAD, HNRNPH2, CYBRD1, CD209, RGMA, NOTCH2NLC, FBL, TMSB4X, PADI6, ORAI2, LHX2, DFFA, NSG1, TNFSF12, GSTM3, TAGLN,
ADARB1, MAP3K11, ZNF804A, RCVRN, CTBP2, FADS2, LRRC8A, CERT1, CTBP1, FZD3, EFEMP1, SPPL2B, NUDT1, TUBA3D, ADD2, ABCA4, SOX6, RANBP2, SLC25A5, CLN8, DDAH1, MUC1, NUAK1, HTR1E, CYP2A6,
PLEKHM1, RAB2A, SCN5A, PLEC, FSIP1, ACMSD, GPR84, AARS1, ENTPD3, IGFBP7, CBR1, RASGRF1, NOS1AP, PGF, FAT1, RAB5B, CHM, ATP1A1, NOVA1, HBD, PDIA6, COL4A2, WARS1, ALPG, HIPK2,
LAG3, FOXM1, SMAD7, REEP1, TNKS, PRMT1, PGC, SLC1A4, MCHR1, KARS1, ELP1, ADCY1, UCHL5, EIF4B, DAXX, GFPT1, GPLD1, FA2H, RPS27A, CADM2, ATP5MC3, PDPN, SRRT, CORT, CNTN6,
MYO5B, ARTN, B3GAT2, RGS10, PPAN-P2RY11, TNRC6A, TGM1, SDC4, ACSL1, GSTA4, BBOX1, EDN3, PABPN1, KCNJ3, FOSL2, NR0B2, NDE1, MS4A1, TREH, PCMT1, KIF1B, CISD2, HAPLN2, YTHDF1, PTPA,
ABAT, WNT2, CERK, GH1, LANCL1, COMMD3-BMI1, QKI, TFE3, C1QL1, NOP53, DIAPH1, TGFBI, DHX58, C5, PHC3, SLIT2, IRAK2, ARF3, ABHD12, NDUFV3, CMA1, NDUFA7, NEXN, BMI1, ZMPSTE24,
NGRN, TAF15, PQBP1, PSME4, ATP5IF1, MRPL58, RGS7, RGS1, ZCCHC17, TFAP2A, PNOC, FOLR2, WTAP, IKBKE, SOX5, SEMA3F, CYB5A, KCNC2, DPYS, LRRTM1, CAMK1, TDP1, CCL26, PUM2, GRIK3,
ICAM2, MGMT, PKN1, KCNIP4, ROBO2, ROBO1, HNRNPL, DHODH, CD83, NDUFB5, IRAK3, IFNA4, RASD1, PLCD1, TAC3, SETD1A, CIITA, PDE1B, ACACA, TM2D3, TBC1D5, CRYGS, DNMT3L, HEY1, ITSN2,
SMOX, SLC1A5, AQP7, POU3F3, HEPACAM, ANGPTL4, MDH2, CRTC2, TNFRSF19, PHLPP1, UPF1, ETFA, KHDRBS1, ADD3, DKK3, TAF4, BRCA2, TMTC1, OAS1, PLPP3, CD27, CTNND1, TUBAL3, IRF4, THBS4,
CYP51A1, SIDT1, KIF17, MINK1, SMO, BUB1B, ADAMTS1, SIN3A, BRSK2, GADD45G, DNAJC10, TCF15, SH3GL1, CSNK1E, ABCC9, CES1, IFIT2, TUBA3E, NKX6-2, NMRK1, PDZD8, PLIN1, IFNA13, SYNCRIP, APPBP2,
SORBS3, LRRK1, AP2A1, FOXP1, CLK4, DIO2, XPNPEP1, CDK7, MSMB, PSMB5, DDX6, RNH1, IFNA5, SNRPA, DLGAP3, P2RY11, PRSS3, AASDH, ASAH2, SPAG9, PPP2R5D, GSDME, H2AZ1, KCNA4, TSPAN12,
EPHA2, SCAP, GIPR, CHMP2A, YTHDF2, KIF11, KRT76, UGT1A6, LIPN, PGBD1, NDUFS8, DLL3, AGO3, PSPC1, FST, PPP2R2B, ADD1, SOS1, ATP1A4, SMURF1, MSRB2, PDK2, ARL17B, LIPA, SUMO3,
NFKBIZ, NGDN, SIM2, ITCH, SH3GLB1, GLRX2, CPT2, LRRTM2, FAR1, MYH6, TF, POLDIP3, SLC22A4, ANKK1, CPT1C, TNK1, PTX3, PRTN3, APOM, TOMM40L, PSMA7, TREML1, LRRC8B, UCN, NAT8,
IL10RA, HEXB, LRRTM4, PCBP2, TOM1, SNRPD2, SHARPIN, SERPINA4, NTNG2, GSX2, AMBP, ACP5, TRPM4, HMGA2, MAN2C1, DLGAP2, GJC2, IFNA21, GP2, APLNR, PIN4, RBP4, ACAT1, RAP2B, SOX11,
SLC6A5, ALK, SERPINH1, PCBP1, CALHM3, ACAA2, IFNA6, UGT1A4, DAGLB, FADS1, NDUFB2, ASPA, SIRPB1, USF1, GLUD1, CLDN2, ARMCX5-GPRASP2, IFNA14, RAG2, CCL13, DGAT1, STC1, LMTK2, GMFB, ATP1B1,
PEMT, ARPP19, CTF1, TPP1, STAM, BST2, KIDINS220, SLC29A4, AFG3L2, NNT, IFNA8, FLT3, ZDHHC17, NID1, CRHBP, MAP6, DOCK2, HCK, AREG, FBXL2, CCR6, IFNA10, IFNA16, MLXIPL, TNFRSF25
